Phosphoribosyltransferase domain
Saccharomyces cerevisiae, YeastEnrichr library InterPro Domains 2019

Set type: genes whose proteins contain a domain or belong to a family

Genes (14):
- ADE4 (amidophosphoribosyltransferase)
- HPT1 (hypoxanthine phosphoribosyltransferase)
- PRS1 (ribose phosphate diphosphokinase subunit PRS1)
- PRS2 (ribose phosphate diphosphokinase subunit PRS2)
- URA5 (orotate phosphoribosyltransferase URA5)
- PRS5 (ribose phosphate diphosphokinase subunit PRS5)
- URA10 (orotate phosphoribosyltransferase URA10)
- APT1 (adenine phosphoribosyltransferase APT1)
- XPT1 (xanthine phosphoribosyltransferase)
- URK1 (uridine kinase URK1)
- PRS4 (ribose phosphate diphosphokinase subunit PRS4)
- APT2 (adenine phosphoribosyltransferase APT2)
- FUR1 (uracil phosphoribosyltransferase)
- PRS3 (ribose phosphate diphosphokinase subunit PRS3)
